Organism: Xenopus laevis
Source: Alliance of Genome Resources disease annotations
Evidence codes: IEA electronic annotation

Associated genes (2):
- dot1l.L (DOT1-like histone H3K79 methyltransferase L homeolog): implicated via orthology, IEA based on DOT1L (Hsa)
- dot1l.S (DOT1-like histone H3K79 methyltransferase S homeolog): implicated via orthology, IEA based on DOT1L (Hsa)

Disease: acute biphenotypic leukemia
An acute leukemia that is characterized by the occurrence of more than one type of leukemia at the same time resulting from either the occurrence of blasts which coexpress myeloid and T or B lineage antigens or concurrent B and T lineage antigens.
Identifier: DOID:9953
Synonyms: acute B and T cell leukemia; acute biphenotypic leukemias; acute lymphocytic leukemia, B and T cell; B and T cell acute lymphoblastic leukemia; B- and T-cell mixed leukemia; Hybrid Acute Leukemia
Parent terms: is a T-cell non-Hodgkin lymphoma; is a acute leukemia
